# RNA NAD-cap (NMN-forming) hydrolase activity (GO:0110153)

Organism: Homo sapiens
Source: miEAA, GO Annotations indirect mature

microRNAs (7):
hsa-miR-3662, hsa-miR-181a-5p, hsa-miR-4719, hsa-miR-4307, hsa-miR-33a-3p, hsa-miR-3646, hsa-miR-4698
